Disease: autosomal recessive nonsyndromic deafness 106
Species: Drosophila melanogaster
Database: Alliance of Genome Resources disease annotations
Description: An autosomal recessive nonsyndromic deafness that has material basis in homozygous mutation in the EPS8L2 gene on chromosome 11p15.
Identifier: DOID:0080261
Synonyms: autosomal recessive deafness 106; DFNB106; EPS8L2-related condition; EPS8L2-related disorders; hearing loss, autosomal recessive 106
Parent terms: is a autosomal recessive nonsyndromic deafness
Evidence codes: IEA electronic annotation

Associated genes (2):
- aru (arouser): implicated via orthology, IEA based on EPS8L2 (Hsa)
- CG8907 (uncharacterized protein): implicated via orthology, IEA based on EPS8L2 (Hsa)
